endocytosis involved in viral entry into host cell
Danio rerio, Gene Ontology annotations

Any endocytosis that is involved in the uptake of a virus into a host cell.

Identifier: GO:0075509
Synonyms: viral penetration via endocytosis followed by endosome disruption; virus endocytosis by host
Parent terms: is a symbiont entry into host cell
Aspect: biological process
Evidence codes: IEA electronic annotation

Genes annotated directly (1):
- tpcn1 (two pore segment channel 1): involved in, IEA
